Gene list: Bromodomain, conserved site
Species: Homo sapiens
Database: Harmonizome dataset InterPro Predicted Protein Domain Annotations
Link: https://www.ebi.ac.uk/interpro/entry/IPR018359
Set type: protein domain
Association: protein-protein domain associations by sequence similarity to domain signatures
Measurement: association by computational motif search

Genes (26):
BRD2 BRPF1 BRWD1 CECR2 BRDT CREBBP BAZ1B BRD3 TAF1 BAZ2B BPTF BRD4 BAZ1A SMARCA2 BRD1 ATAD2B PBRM1 EP300 TRIM24 BRPF3 KAT2B SMARCA4 TAF1L KAT2A BAZ2A
PHIP
